microRNA set: AGUCCCU
Species: Homo sapiens
Database: miEAA, miRBase Seed family mature

microRNAs (1):
- hsa-miR-2114-5p
